# ketoreductase activity

Organism: Aspergillus nidulans FGSC A4
Source: Gene Ontology annotations
Aspect: molecular function
Evidence codes: IEA electronic annotation

Catalysis of the reduction of a ketone group to form the corresponding alcohol.

Genes annotated directly (1):
- AN5861: enables, IEA

Further genes annotated to more specific terms (1):
stcE

Identifier: GO:0045703
Parent terms: is a oxidoreductase activity, acting on CH-OH group of donors
Child terms with annotated genes: norsolorinic acid ketoreductase activity (1)
